microRNA set: intermembrane lipid transfer (GO:0120009)
Species: Homo sapiens
Database: miEAA, GO Annotations indirect mature

microRNAs (257):
hsa-let-7b-5p, hsa-let-7f-2-3p, hsa-miR-1-3p, hsa-miR-10b-5p, hsa-miR-1185-1-3p, hsa-miR-1185-2-3p, hsa-miR-1224-3p, hsa-miR-1224-5p, hsa-miR-1228-3p, hsa-miR-124-3p, hsa-miR-125a-3p, hsa-miR-125b-5p, hsa-miR-1260a, hsa-miR-1260b, hsa-miR-1273h-3p, hsa-miR-1273h-5p, hsa-miR-1286, hsa-miR-129-5p, hsa-miR-1293, hsa-miR-1296-3p, hsa-miR-1297, hsa-miR-1305, hsa-miR-1323, hsa-miR-140-5p, hsa-miR-1468-3p,
hsa-miR-149-3p, hsa-miR-182-5p, hsa-miR-190a-3p, hsa-miR-1911-5p, hsa-miR-192-5p, hsa-miR-193b-3p, hsa-miR-194-3p, hsa-miR-194-5p, hsa-miR-196a-5p, hsa-miR-19a-3p, hsa-miR-19b-3p, hsa-miR-203b-5p, hsa-miR-204-3p, hsa-miR-21-5p, hsa-miR-2116-3p, hsa-miR-212-5p, hsa-miR-215-5p, hsa-miR-219a-2-3p, hsa-miR-24-3p, hsa-miR-2467-3p, hsa-miR-25-3p, hsa-miR-26a-5p, hsa-miR-26b-5p, hsa-miR-296-3p, hsa-miR-30a-3p,
hsa-miR-30b-3p, hsa-miR-30c-1-3p, hsa-miR-30c-2-3p, hsa-miR-30c-5p, hsa-miR-30d-3p, hsa-miR-30e-3p, hsa-miR-3121-5p, hsa-miR-3122, hsa-miR-3144-5p, hsa-miR-3174, hsa-miR-3187-3p, hsa-miR-3191-3p, hsa-miR-32-5p, hsa-miR-329-3p, hsa-miR-330-3p, hsa-miR-335-5p, hsa-miR-33a-5p, hsa-miR-33b-5p, hsa-miR-340-5p, hsa-miR-34b-3p, hsa-miR-3613-3p, hsa-miR-3614-5p, hsa-miR-362-3p, hsa-miR-363-3p, hsa-miR-363-5p,
hsa-miR-3654, hsa-miR-3663-5p, hsa-miR-3668, hsa-miR-367-3p, hsa-miR-3678-3p, hsa-miR-3689a-3p, hsa-miR-3689b-3p, hsa-miR-3689c, hsa-miR-3689d, hsa-miR-371a-5p, hsa-miR-371b-5p, hsa-miR-372-5p, hsa-miR-373-3p, hsa-miR-373-5p, hsa-miR-377-5p, hsa-miR-379-3p, hsa-miR-382-5p, hsa-miR-3913-5p, hsa-miR-3915, hsa-miR-3924, hsa-miR-3934-5p, hsa-miR-410-3p, hsa-miR-411-3p, hsa-miR-4276, hsa-miR-4279,
hsa-miR-4284, hsa-miR-4320, hsa-miR-433-5p, hsa-miR-4435, hsa-miR-4436a, hsa-miR-4460, hsa-miR-4465, hsa-miR-4470, hsa-miR-4483, hsa-miR-4484, hsa-miR-450a-1-3p, hsa-miR-4528, hsa-miR-455-3p, hsa-miR-4646-5p, hsa-miR-4652-5p, hsa-miR-4659a-3p, hsa-miR-4659b-3p, hsa-miR-4668-5p, hsa-miR-4689, hsa-miR-4691-5p, hsa-miR-4700-3p, hsa-miR-4701-5p, hsa-miR-4716-5p, hsa-miR-4722-5p, hsa-miR-4726-3p,
hsa-miR-4728-5p, hsa-miR-4747-5p, hsa-miR-4751, hsa-miR-4755-3p, hsa-miR-4778-3p, hsa-miR-4795-5p, hsa-miR-484, hsa-miR-490-3p, hsa-miR-491-5p, hsa-miR-495-5p, hsa-miR-497-3p, hsa-miR-5000-3p, hsa-miR-5004-3p, hsa-miR-5004-5p, hsa-miR-5008-5p, hsa-miR-5011-5p, hsa-miR-514a-5p, hsa-miR-515-5p, hsa-miR-5190, hsa-miR-5196-5p, hsa-miR-519d-5p, hsa-miR-519e-5p, hsa-miR-548a-3p, hsa-miR-548a-5p, hsa-miR-548ab,
hsa-miR-548ad-5p, hsa-miR-548ae-5p, hsa-miR-548aj-5p, hsa-miR-548ak, hsa-miR-548am-5p, hsa-miR-548an, hsa-miR-548ap-5p, hsa-miR-548aq-5p, hsa-miR-548ar-3p, hsa-miR-548ar-5p, hsa-miR-548as-3p, hsa-miR-548as-5p, hsa-miR-548au-5p, hsa-miR-548av-5p, hsa-miR-548aw, hsa-miR-548ay-5p, hsa-miR-548az-3p, hsa-miR-548b-5p, hsa-miR-548bb-5p, hsa-miR-548c-5p, hsa-miR-548d-5p, hsa-miR-548e-3p, hsa-miR-548f-3p, hsa-miR-548f-5p, hsa-miR-548g-3p,
hsa-miR-548g-5p, hsa-miR-548h-5p, hsa-miR-548i, hsa-miR-548j-5p, hsa-miR-548k, hsa-miR-548l, hsa-miR-548o-3p, hsa-miR-548o-5p, hsa-miR-548s, hsa-miR-548w, hsa-miR-548x-5p, hsa-miR-548y, hsa-miR-5581-3p, hsa-miR-5589-3p, hsa-miR-559, hsa-miR-5681b, hsa-miR-5695, hsa-miR-5697, hsa-miR-571, hsa-miR-588, hsa-miR-590-5p, hsa-miR-6086, hsa-miR-6089, hsa-miR-6131, hsa-miR-615-3p,
hsa-miR-616-5p, hsa-miR-624-5p, hsa-miR-629-3p, hsa-miR-640, hsa-miR-646, hsa-miR-647, hsa-miR-6499-3p, hsa-miR-6500-3p, hsa-miR-6513-5p, hsa-miR-6516-5p, hsa-miR-660-3p, hsa-miR-660-5p, hsa-miR-6718-5p, hsa-miR-6721-5p, hsa-miR-6745, hsa-miR-6748-5p, hsa-miR-6749-3p, hsa-miR-6756-5p, hsa-miR-6766-5p, hsa-miR-6768-3p, hsa-miR-6769a-5p, hsa-miR-6769b-5p, hsa-miR-6779-5p, hsa-miR-6780a-5p, hsa-miR-6785-5p,
hsa-miR-6788-5p, hsa-miR-6792-3p, hsa-miR-6799-5p, hsa-miR-6807-5p, hsa-miR-6810-5p, hsa-miR-6813-3p, hsa-miR-6823-5p, hsa-miR-6842-3p, hsa-miR-6843-3p, hsa-miR-6847-5p, hsa-miR-6848-3p, hsa-miR-6851-5p, hsa-miR-6858-5p, hsa-miR-6865-3p, hsa-miR-6866-5p, hsa-miR-6875-3p, hsa-miR-6883-5p, hsa-miR-7106-5p, hsa-miR-7150, hsa-miR-764, hsa-miR-7847-3p, hsa-miR-7851-3p, hsa-miR-7852-3p, hsa-miR-7977, hsa-miR-8054,
hsa-miR-8078, hsa-miR-8485, hsa-miR-873-5p, hsa-miR-887-5p, hsa-miR-92a-3p, hsa-miR-92b-3p, hsa-miR-944
